Gene set: purine-containing compound metabolic process
Species: Homo sapiens
Database: Harmonizome dataset GO Biological Process Annotations 2023
Description: The chemical reactions and pathways involving a purine-containing compound, i.e. any compound that contains purine or a formal derivative thereof. (Gene Ontology, GO_0072521)
Link: http://amigo.geneontology.org/amigo/term/GO_0072521
Set type: biological process
Association: gene-biological process associations from curated gene annotations
Measurement: association by literature curation

Genes (8):
- ADK (adenosine kinase)
- FHIT (fragile histidine triad diadenosine triphosphatase)
- GUK1 (guanylate kinase 1)
- MACROD1 (mono-ADP ribosylhydrolase 1)
- MACROD2 (mono-ADP ribosylhydrolase 2)
- OARD1 (O-acyl-ADP-ribose deacylase 1)
- PRPS1 (phosphoribosyl pyrophosphate synthetase 1)
- TTR (transthyretin)
